# adenylylsulfate kinase activity

Organism: Sus scrofa
Source: Gene Ontology annotations
Aspect: molecular function
Evidence codes: IBA biological aspect of ancestor; IEA electronic annotation

Catalysis of the reaction: adenosine 5'-phosphosulfate + ATP = 3'-phosphoadenylyl sulfate + ADP + H+.

Genes annotated directly (2):
- PAPSS2 (3'-phosphoadenosine 5'-phosphosulfate synthase 2): enables, IEA; IBA
- PAPSS1 (3'-phosphoadenosine 5'-phosphosulfate synthase 1): enables, IEA

Identifier: GO:0004020
Synonyms: adenosine-5'-phosphosulfate 3'-phosphotransferase activity; adenosine-5'-phosphosulphate 3'-phosphotransferase activity; adenylyl-sulfate kinase activity; adenylyl-sulphate kinase activity
Parent terms: is a kinase activity; is a phosphotransferase activity, alcohol group as acceptor
